NFYA (nuclear transcription factor Y subunit alpha)
Homo sapiens, ChEA3, GTEx co-expression library

Content: the 300 genes whose expression follows the factor's most closely across GTEx samples

Co-expressed genes (300):
C5orf58, ITPRIPL1, RNF138, USP32, TTC16, MEI1, MED26, NUP98, VCF1, ARRDC5, DBF4, KIF27, TMPO-AS1, ARID3B, MRGBP, CMTM1, TESMIN, NR6A1, UBBP4, FBXL13, LYAR, HENMT1, DNAH17, VRK3, ZNF646,
PRMT2IP, CNTRL, ZNF200, SMG7, DDX39A, CFAP92, SLC26A8, PPP6R1, CATSPER1, PKMYT1, C11orf65, SLC22A16, DBF4B, C2orf42, SWT1, LRCH4, ZNF473, STAG3, CXorf65, UIMC1, EGLN2, LOXHD1, SIRPD, SPAG5, SENP1,
FAM209B, KIF2C, SLC2A14, MAP3K14-AS1, FAM209A, ISG20L2, DOT1L, TLE4, CCDC157, MEX3C, CNTD1, SPACDR, TSGA10, H3-5, GLB1L, GGA1, TDRD9, ANKMY1, TTLL4, UBE2S, HSF2BP, RNF32, DPEP3, TEX14, TBC1D10B,
FANCA, PHKG2, SPATC1, TDP1, C12orf42, SYCE2, DMRTC2, AUNIP, KIF24, RNF19B, SPDYA, ZMYND15, CSNK1G2, FAM53C, ZNF683, EID3, TTC21A, JARID2-AS1, LEF1-AS1, SAMD15, ZFAND4, APH1B, LRRIQ3, PSMA8, ZCWPW1,
RPGRIP1, HERC5, TBL2, DRICH1, SAYSD1, DRC2, INTS6, GTSF1, CLDND2, NUP210L, DDX4, C9orf43, RNF17, DNAH8, PPM1G, ZBTB20, CMTM2, LINC01206, KDM5B, PABPC3, RBMXL2, HSF5, SLC9B1, HSPA1L, CCDC150,
EXD1, ACRBP, CSNK1G2-AS1, ZPBP2, FKBP6, TEX30, NUP58, ATP8B3, LRWD1, CENPU, ZNF541, IHO1, MAJIN, HORMAD2, NEK2, RBM46, SETX, FAM225A, TIMD4, PHF7, SRRM2-AS1, WDR87, STK31, ROPN1L, TCAM1P,
SHCBP1L, SOFU1, C5orf47, SPATA22, XRRA1, DMRTB1, SPATA3-AS1, HEMGN, MSL3B, SYCP2, DPY19L2P2, DRC7, NUP214, KDM4D, ASZ1, NUP155, KCTD19, LINC02901, SPATA33, TERB1, YBX2, CATSPERG, MOV10L1, DRC10, DNHD1,
CCDC172, USP42, ODF2, PFN4, DDX20, SUSD3, HORMAD1, LEKR1, LINC00837, SLC25A3P1, SYCE3, SHARPIN, MAEL, PRKAR2A-AS1, PROCA1, FBRS, SLC25A31, ZPBP, CCDC158, RIBC2, ADAT1, FAM186B, ATG3, SYCP3, CDKN3,
RNF114, C19orf84, FAM238A, KRT18P55, WDR62, TSSK4, TEX22, FNDC11, HDGFL1, COX6B2, MEIOC, SMC1B, TKTL2, BAG6, ACTRT3, PCSK4, MEIOB, RNFT1, FBXO43, DNAAF8, TACC3, CCDC87, DSCR8, NLRP7, FBXO24,
CNOT10, ZNF487, CFAP45, ADAM2, COX8C, PRMT5-AS1, GK3, RSPH6A, DHX34, DEUP1, RFPL3S, MFSD6L, TERB2, EFCAB6, WBP2NL, ADAD2, ARMC12, SPINK2, BTG4, CCNK, AURKC, REXO5, C1orf167, CHCT1, TDRD10,
NUTM1, C16orf95, USP29, CEP43, SPATA31D1, TTLL5, ELOF1, DCAF4L2, LRRC36, TPTE2, AGBL5, TULP2, C16orf96, SUV39H2, SYNGR4, GPR18, SPACA1, R3HCC1L, CSNK1G1, DCAF4L1, CCER1, BOLL, TTLL13, LINC00661, BRDT,
DNAJC4, SLCO6A1, KRABD1, UBQLNL, C18orf54, PRPS1L1, CCDC7, TPD52L3, SOX30, IL13, CCDC42, LINC01606, CALR3, CEP295NL, LRRC27, RPL10L, RGS22, CFAP184, PDZD8, WDR53, MROH2B, PAPOLB, SPMIP4, DAZL, BRAP
